Organism: Candidozyma auris
Source: Gene Ontology annotations
Aspect: cellular component
Evidence codes: IEA electronic annotation

Genes annotated directly: part of, IEA (7):
B9J08_000770, B9J08_000968, B9J08_002222, B9J08_002410, B9J08_002923, B9J08_003101, B9J08_005327

GO term: U2 snRNP
A ribonucleoprotein complex that contains small nuclear RNA U2, a heptameric ring of Sm proteins, as well as several proteins that are unique to the U2 snRNP, most of which remain associated with the U2 snRNA both while the U2 snRNP is free or assembled into a series of spliceosomal complexes.
Identifier: GO:0005686
Synonyms: snRNP U2
Parent terms: is a spliceosomal snRNP complex
